# ATP-dependent polynucleotide 5'-hydroxyl-kinase activity

Organism: Macaca mulatta
Source: Gene Ontology annotations
Aspect: molecular function
Evidence codes: IEA electronic annotation

Catalysis of the reaction: ATP + 5'-dephosphopolynucleotide = ADP + 5'-phosphopolynucleotide. The polynucleotide may be DNA or RNA.

Genes annotated directly (3):
- CLP1 (cleavage factor polyribonucleotide kinase subunit 1): enables, IEA
- NOL9 (nucleolar protein 9): enables, IEA
- PNKP (polynucleotide kinase 3'-phosphatase): enables, IEA

Further genes annotated to more specific terms (1):
- N4BP2 (NEDD4 binding protein 2)

Identifier: GO:0051734
Parent terms: is a polynucleotide 5'-hydroxyl-kinase activity
Child terms with annotated genes: ATP-dependent polydeoxyribonucleotide 5'-hydroxyl-kinase activity (4); ATP-dependent polyribonucleotide 5'-hydroxyl-kinase activity (1)
